# Itraconazole

Organism: Homo sapiens
Source: Harmonizome dataset CTD Gene-Chemical Interactions
Set type: chemical
Association: gene-chemical associations by manual literature curation
Measurement: association by literature curation

A dioxolane that has formula C35H38Cl2N8O4. (Chemical Entities of Biological Interest Ontology, CHEBI_6076)

Genes (9):
- ABCB1 (ATP binding cassette subfamily B member 1)
- ABCB11 (ATP binding cassette subfamily B member 11)
- CYP1A1 (cytochrome P450 family 1 subfamily A member 1)
- CYP24A1 (cytochrome P450 family 24 subfamily A member 1)
- CYP3A4 (cytochrome P450 family 3 subfamily A member 4)
- CYP51A1 (cytochrome P450 family 51 subfamily A member 1)
- GSTP1 (glutathione S-transferase pi 1)
- IL4 (interleukin 4)
- IL5 (interleukin 5)

Link: http://ctdbase.org/detail.go?type=chem&acc=D017964
